# PMC6044369-oncotarget-09-29162-s002.xlsx-TableS5A MYC Target functions-Unnamed 1 MYC

Organism: Homo sapiens
Source: Enrichr library Rummagene transcription factors
Set type: gene sets mined from supplementary tables of open-access papers
Resource: https://rummagene.com/

Genes (14):
EIF5B, POP1, POLR1G, PABPN1, DDX18, TRMT1, SNRNP70, BRIX1, DHX37, DDX21, EXOSC2, SRSF7, AHCTF1, LYAR

Study: PMC6044369
